# negative thymic T cell selection

Organism: Macaca mulatta
Source: Gene Ontology annotations
Aspect: biological process
Evidence codes: IBA biological aspect of ancestor; IEA electronic annotation

The process of elimination of immature T cells in the thymus which react strongly with self-antigens.

Genes annotated directly (4):
- GLI3 (GLI family zinc finger 3): involved in, IEA
- AIRE (autoimmune regulator): involved in, IBA
- SHH (sonic hedgehog signaling molecule): involved in, IEA
- CCR7 (C-C motif chemokine receptor 7): involved in, IEA

Identifier: GO:0045060
Synonyms: negative thymic T lymphocyte selection; negative thymic T-cell selection; negative thymic T-lymphocyte selection
Parent terms: is a negative T cell selection; is a thymic T cell selection
